Factor: smc-4 (Structural maintenance of chromosomes protein 4)
Species: Caenorhabditis elegans
Database: GTRD 18.06
Method: at least one ChIP-seq meta-cluster of the factor in the promoter, -1000 to +100 bp from the transcription start site

Bound genes (141):
- uncp-18 (Syntaxin-binding protein 1)
- ZK380.t2 (tRNA)
- C18A11.13 (ncRNA)
- F32D8.13 (Phosphomevalonate kinase)
- Y24D9A.9 (ncRNA)
- rps-3A (Small ribosomal subunit protein eS1)
- ears-2 (Nondiscriminating glutamyl-tRNA synthetase EARS2, mitochondrial)
- rps-12 (Small ribosomal subunit protein eS12)
- F09A5.11 (ncRNA)
- his-32 (Histone H3)
- 21ur-15374 (ncRNA)
- C04A11.t1 (tRNA-Leu)
- T27A8.8 (ncRNA)
- atx-2 (Ataxin-2 homolog;Sm domain-containing protein)
- ftt-2 (14-3-3 domain-containing protein;14-3-3-like protein 2)
- 21ur-7216 (ncRNA)
- Y41D4B.4 (TPR-like protein)
- tos-1 (Target Of Splicing)
- F31F7.6 (ncRNA)
- spe-48 (UBA domain-containing protein)
- Y17D7C.3 (pseudo)
- egg-5 (Inactive protein-tyrosine phosphatase egg-5)
- ifet-1 (Translational repressor ifet-1)
- F40F9.14 (ncRNA)
- 21ur-506 (ncRNA)
- ins-39 (INSulin related)
- set-21 (SET domain-containing protein)
- fkh-7 (Fork-head domain-containing protein)
- spcs-3 (Signal peptidase complex subunit 3)
- ecps-1 (Proteasome component Ecm29 N-terminal domain-containing protein)
- tag-340 (START domain-containing protein)
- 21ur-6499 (ncRNA)
- 21ur-15064 (ncRNA)
- Y75B8A.49 (ncRNA)
- Y105C5A.1272 (EAL domain-containing protein)
- F13C5.2 (Bromo domain-containing protein)
- K11H12.8 (Growth hormone-inducible transmembrane protein;Ilv operon leader peptide;uncharacterized protein)
- rpl-15 (Large ribosomal subunit protein eL15)
- fbxl-2 (F-box domain-containing protein)
- K11H12.13 (ncRNA)
- his-61 (Histone H2A)
- 21ur-11063 (ncRNA)
- mans-3 (alpha-1,2-Mannosidase)
- F33A8.11 (ncRNA)
- his-31 (Histone H4)
- eat-16 (RGS domain-containing protein;Regulator of G-protein signaling 7)
- rps-19 (Small ribosomal subunit protein eS19)
- 21ur-9076 (ncRNA)
- nhl-2 (B box-type domain-containing protein)
- sec-61.G (Protein transport protein Sec61 subunit gamma)
- 21ur-9197 (ncRNA)
- hil-7 (Histone H1)
- din-1 (Daf-12-interacting protein 1)
- 21ur-7725 (ncRNA)
- F54C9.14 (PID domain-containing protein)
- unc-112 (Protein unc-112)
- F44E5.14 (ncRNA)
- F38E11.10 (ncRNA)
- sls-2.8 (ncRNA)
- R160.11 (ncRNA)
- sls-2.4 (ncRNA)
- ZK20.9 (ncRNA)
- nspc-17 (Nematode Specific Peptide family, group C)
- nrde-2 (Nuclear exosome regulator NRDE2)
- K11H12.12 (ncRNA)
- F54E7.11 (ncRNA)
- Y37A1B.332 (ncRNA)
- mir-54 (ncRNA)
- pck-2 (Phosphoenolpyruvate carboxykinase)
- F56F3.10 (ncRNA)
- Y105C5A.1268 (Transposase)
- sls-2.1 (ncRNA)
- eelo-2 (Peptidase M3A/M3B catalytic domain-containing protein)
- 21ur-2427 (ncRNA)
- drap-1 (Transcription factor CBF/NF-Y/archaeal histone domain-containing protein)
- ZK20.8 (ncRNA)
- cox-5B (COX5B-domain-containing protein)
- rpl-18A (Large ribosomal subunit protein eL20)
- F26E4.14 (ncRNA)
- mir-55 (ncRNA)
- F26E4.16 (ncRNA)
- gob-1 (Trehalose-phosphatase)
- 21ur-13854 (ncRNA)
- rpl-11.2 (Large ribosomal subunit protein uL5B)
- Y37A1B.337 (ncRNA)
- Y24D9A.7 (uncharacterized protein)
- ints-4 (Integrator complex subunit 4/Protein SIEL C-terminal Ig-like domain-containing protein)
- mir-56 (ncRNA)
- F52D10.7 (ncRNA)
- F28C10.3 (Protein kinase domain-containing protein)
- mir-52 (ncRNA)
- 21ur-9639 (ncRNA)
- plrg-1 (Pleiotropic regulator 1)
- 21ur-13616 (ncRNA)
- Y24D9A.10 (ncRNA)
- H41C03.3 (uncharacterized protein)
- iff-2 (Eukaryotic translation initiation factor 5A-2)
- mrck-1 (Serine/threonine-protein kinase mrck-1;non-specific serine/threonine protein kinase)
- F26F4.14 (ncRNA)
- 21ur-14806 (ncRNA)
- C16C2.7 (ncRNA)
- F44E5.4 (Heat shock protein 70)
- F38E11.9 (NR LBD domain-containing protein)
- F31F7.5 (ncRNA)
- ska-3 (Spindle and Kinetochore-Associated protein homolog)
- 21ur-2397 (ncRNA)
- spgt-1 (Defect at low temperature protein 1)
- Y37A1B.336 (ncRNA)
- pkhm-2 (PH domain-containing protein;RUN domain-containing protein)
- hsr-9 (Protein hsr-9)
- linc-78 (ncRNA)
- gpa-7 (Guanine nucleotide-binding protein alpha-7 subunit)
- B0393.10 (ncRNA)
- mtcu-2 (Protein MTO1 homolog, mitochondrial)
- Y37A1B.333 (ncRNA)
- K12H4.5 (uncharacterized protein)
- F54C9.12 (ncRNA)
- F54E7.10 (ncRNA)
- Y75B8A.23 (Protein kinase domain-containing protein)
- larp-1 (La-related protein 1)
- fbxb-58 (F-box associated domain-containing protein)
- F52D10.12 (ncRNA)
- C01B10.48 (ncRNA)
- rpl-7A (Large ribosomal subunit protein eL8)
- F09C8.2 (C3H1-type domain-containing protein)
- tim-1 (Protein timeless homolog)
- AH9.7 (ncRNA)
- rps-28 (Small ribosomal subunit protein eS28)
- T24B8.22 (ncRNA)
- F56F3.11 (ncRNA)
- Y17G9B.5 (Evolutionarily conserved signaling intermediate in Toll pathway, mitochondrial)
- R12E2.18 (ncRNA)
- cyc-2.1 (Cytochrome c 2.1)
- his-62 (putative histone H2B 4)
- F44E5.5 (Heat shock protein 70)
- atad-3 (ATPase family AAA domain-containing protein 3)
- wip-1 (WH2 domain-containing protein)
- rpl-3 (Large ribosomal subunit protein uL3)
- F40F9.15 (ncRNA)
- hsp-1 (Heat shock protein hsp-1)
- ZC506.1 (alpha-1,2-Mannosidase)
